Organism: Homo sapiens
Source: ChEA3 tissue library, retina
Content: genes co-expressed with the factor in samples of this tissue

Co-expressed genes (300):
COX6B2, CD68, GNPTG, SLC47A1, PRCP, RHBDL2, FAM74A4, ARMC12, GPAA1P2, MYMK, SOCS3, LURAP1, KIF13B, NLRC5, ORAI1, DOK3, DENND10, KDELR1, LDLRAD1, SLC5A8, TMEM144, STN1, TMC8, UPK2, PLEKHA4,
TPGS2, INCA1, EMP2, AC090154.1, RP13-130D24.1, MSRA, FUT2BP, SWSAP1, SNUPN, RP11-1016B18.1, HAL, BLOC1S3, NAA60, EPHA1, GLUD2, MRPL35P2, HS6ST2, ZIM3, MARVELD2, SLC6A20, ZNF341, VMAC, OBSCN-AS1, KLK13, LIMD1,
MATN3, ELOF1, ARHGAP24, GYPE, AC007347.1, DHRS4L2, RP13-401N8.3, FAM3A, AC008171.1, ZNF90P3, FER1L6, CCDC42, RAB36, RAET1E, GSDMC, RAET1G, GSTA2, RP11-77H9.1, SLC39A4, ZDHHC12, RP11-467J12.4, DYDC1, RP11-44M6.3, SULT1C2, P3H4,
KNOP1P5, NEK8, RAG1, RERGL, DNASE2, PICK1, MYBPC2, BTN3A1, MAPK13, CFHR3, CTAGE15, SPIN2A, CYP27C1, PLD1, MTATP8P1, AC093166.3, SLC39A11, AL354828.2, SYT17, MTND3P9, SPDYE22P, MS4A8, CA6, AARD, TLR5,
OR6C64P, RP11-208P4.1, CYP3A43, AC091493.1, GRAP2, TNNI3, USP9YP4, MTND6P22, KLF17, RP11-401E5.2, RP11-760D2.13, SLC27A1, SCGB2B2, NPIPB11, PRSS40A, TNFSF12, XIRP2, MTND3P3, GGT5, GCNT4, MIXL1, RP11-461G12.2, DEFB128, RP11-810K23.10, RP11-353N4.5,
SIRPB2, PRKAG3, LYPD8, MMP26, ANKRD66, CXCL16, OR51F3P, SPATA31A7, AXDND1, PNLIPP1, TRIM77, KYNUP2, SIGLEC6, OR4C1P, DRC7, PDLIM1P3, TTLL10, LRRC8C, SLC5A1, G6PC3, ATP8B3, F9, RP11-548K12.2, AP3B1, MTCO1P22,
NRBF2P1, AKR1B10P2, HLA-DMA, CYP4A26P, MTRNR2L10, NBPF21P, ACSM4, MTND4P25, KCNG1, OR6C75, GOLGA2P9, ZDHHC24, ANP32D, CTD-2325A15.3, IQCJ, NME8, EXOC3L2, TRIM43CP, RP11-1113L8.6, B3GNT6, RP11-457M11.6, ASCC2, MTRNR2L6, AL132640.1, TMEM52B,
THAP8, RPS6P20, MTND3P2, MTCO1P9, AC010967.1, RP11-726G23.12, MTCYBP22, PLEKHG7, LIAT1, MTND4LP24, CTD-2613O8.1, CASP5, ITIH5, RBM43, RP1-130L23.1, SLC9B1P3, SACK1C, LRRC25, RP1-190J20.2, HSPD1P3, DEFB129, TM4SF4, OR4K8P, LILRB5, SLC25A30,
CTB-95D12.1, IGHV3OR16-10, AC068279.3, OR51H1, A4GNT, NF1P9, MTCO3P5, MTND5P7, SRRM1P3, MTND2P8, CIBAR1P2, TGM3, DAPK2, INGX, OR10H3, TNFSF14, RPS2P45, SLC27A3, ACSM3, CAGE1, ACE2, MTCYBP11, ELOVL3, MTND2P24, MTCO2P8,
HRH4, RP11-15B24.5, UGT1A7, MYRFL, MTND4P27, MCTP2, MTCYBP3, CTD-2126E3.5, RP13-238N7.2, CCL3L1, BTBD19, UBTFL11, MTND2P22, IL22RA2, POLR1G, MAG, RILPL1, OR1J4, HNRNPA3P11, GEMIN6, TAS2R40, ACP6, ABCC6P2, GAPDHP59, OR4U1P,
SCUBE2, RP3-521E19.3, KRTAP21-4P, WI2-88277B6.1, CLK2P1, FZD4, UOX, TMED3, CASP1P2, MTND4P30, CPQ, NCF1, RP5-837O21.8, AC073657.1, TPRG1, GRAMD4P7, AKAP4, KIR2DS2, IL36G, CFAP97D1, FBP1, GPR68, ARL14EPL, PTRH1, MTND4P33,
LINC03041, IGHVII-44-3, OR4A2P, ABRAXAS1, SLC36A3, ICOS, OR4C7P, BEND2, STARD8, RSL24D1P2, ACSM5, ADAM18, RP11-478B9.2, CHTF8P1, TMPRSS11E, SHC1P2, RP11-463M14.1, MTND4LP1, MTND1P4, NTF4, SBSN, SLC36A2, HEBP1, IPCEF1, MTCO2P18

Transcription factor: NPAS2 (neuronal PAS domain protein 2)
